Gene set: hsa-miR-4523
Species: Homo sapiens
Database: Harmonizome dataset TargetScan Predicted Nonconserved microRNA Targets
Link: http://www.targetscan.org/cgi-bin/targetscan/vert_70/targetscan.cgi?mirg=hsa-miR-4523
Set type: microRNA
Association: target gene-microRNA associations predicted using nonconserved miRNA seed sequences
Measurement: association by computational motif search

Genes (70):
GTF2F2 PGK1 TMEM200A CARTPT MARCHF5 SIPA1L2 CEP44 FAHD2A FAHD2B CSNK1A1L FBXO8 GADL1 MEX3C C3orf70 ABHD17C RMND5B TREML2 FAM168B EHF NEURL1B BMP8A PTPN3 PI4KB NPAT DYRK2
SOX8 PLEKHM3 OPRM1 PLPP3 PALLD RBM12B PTDSS2 SH2B1 EOLA1 RPL27A LTB4R PIK3CG APBA2 OBI1 CABLES1 ZNF831 ANGPTL6 COL2A1 CTDP1 WDR45B TMEM33 SLC15A3 CACNG1 BICD1 TPBG
RNF125 AQP11 ADARB1 CHST5 IFT22 CAVIN1 MSANTD3 FAM89A CNRIP1 TRMT112 CLDN18 LY6K KCTD10 VWCE BMP7 RTL6 PLEKHA5 NPL SNAP47 IL5RA
